Organism: Homo sapiens
Source: Harmonizome dataset GO Biological Process Annotations 2023
Set type: biological process
Association: gene-biological process associations from curated gene annotations
Measurement: association by literature curation

Genes (30):
NAA11, FOXO1, NAA10, KAT2B, NAA20, HAT1, KAT6A, NAA15, CLOCK, BLOC1S1, ESCO1, NAA60, ING4, ESCO2, EP300, NAA50, GTF2B, LACRT, DSCC1, CREBBP, AANAT, SIRT1, SPHK1, NAA80, ING5,
NAT10, NAA35, KAT5, MAPT, NAA16

Set: protein acetylation
The addition of an acetyl group to a protein amino acid. An acetyl group is CH3CO-, derived from acetic [ethanoic] acid. (Gene Ontology, GO_0006473)
Link: http://amigo.geneontology.org/amigo/term/GO_0006473
